Organism: Homo sapiens
Source: Harmonizome dataset InterPro Predicted Protein Domain Annotations
Set type: protein domain
Association: protein-protein domain associations by sequence similarity to domain signatures
Measurement: association by computational motif search

Genes (7):
F11 HGF KLKB1 MST1 MST1L PLG PLGLB2

Gene list: PAN-1 domain
Link: https://www.ebi.ac.uk/interpro/entry/IPR003014
